GO term: molybdopterin-synthase adenylyltransferase activity
Species: Sus scrofa
Database: Gene Ontology annotations
Description: Catalysis of the reaction: ATP [molybdopterin-synthase sulfur-carrier protein]-Gly-Gly = diphosphate [molybdopterin-synthase sulfur-carrier protein]-Gly-Gly-AMP.
Identifier: GO:0061605
Parent terms: is a adenylyltransferase activity
Aspect: molecular function
Evidence codes: IEA electronic annotation

Genes annotated directly (1):
- MOCS3 (molybdenum cofactor synthesis 3): enables, IEA
